CYP2A13 (Homo sapiens): relations recorded in curated interaction databases

CYP2A13 interacts with CD63 (BioGRID) [PMID 33961781]; CYP2A7 (IntAct/BioGRID) [PMID 28514442]; TIMM10 (BioGRID) [PMID 33961781]; TIMM10B (BioGRID) [PMID 33961781].